Disease: Anemia, Hemolytic, Acquired
Species: Homo sapiens
Database: DisGeNET, curated associations
UMLS: C0002879
Class: Disease or Syndrome

Associated genes (13):
- COL4A1 (collagen type IV alpha 1 chain): score 0.30; CTD; 1 papers
- EPO (erythropoietin): score 0.30; CTD; 3 papers
- G6PD (glucose-6-phosphate dehydrogenase): score 0.30; CTD; 3 papers
- GCLC (glutamate-cysteine ligase catalytic subunit): score 0.30; CTD; 1 papers
- GPI (glucose-6-phosphate isomerase): score 0.30; CTD; 1 papers
- GSR (glutathione-disulfide reductase): score 0.30; CTD; 1 papers
- HMOX1 (heme oxygenase 1): score 0.30; CTD; 1 papers
- IFNA2 (interferon alpha 2): score 0.30; CTD; 3 papers
- ITPA (inosine triphosphatase): score 0.30; CTD; 1 papers
- SLC4A1 (solute carrier family 4 member 1 (Diego blood group)): score 0.30; CTD; 1 papers
- SPTB (spectrin beta, erythrocytic): score 0.30; CTD; 1 papers
- TPI1 (triosephosphate isomerase 1): score 0.30; CTD; 1 papers
- EIF2AK1 (eukaryotic translation initiation factor 2 alpha kinase 1): score 0.30; CTD; 1 papers
